NXN (Homo sapiens): relations recorded in curated interaction databases

NXN interacts with ABI1 (IntAct/BioGRID) [PMID 27173435]; ANKEF1 (BioGRID) [PMID 33961781]; ARRDC1 (IntAct/BioGRID) [PMID 26186194, 28514442]; CDH23 (IntAct/BioGRID) [PMID 27173435]; CGB2 (IntAct/BioGRID) [PMID 28514442, 33961781]; CHMP6 (BioGRID) [PMID 17353931]; CRY2 (BioGRID) [PMID 25756610]; DPF2 (BioGRID) [PMID 28533407]; DUSP4 (BioGRID) [PMID 27432908]; DVL1 (BioGRID) [PMID 33961781]; DVL2 (BioGRID) [PMID 33961781, 36398662]; DVL3 (IntAct/BioGRID) [PMID 28514442, 33961781]; ELAVL1 (BioGRID) [PMID 19322201]; FAM120C (BioGRID) [PMID 29395067]; GAS2L1 (BioGRID) [PMID 26186194]; GORASP1 (IntAct/BioGRID) [PMID 28514442]; HNRNPL (BioGRID) [PMID 28611215]; LRRK2 (IntAct) [PMID 31046837]; MEX3B (BioGRID) [PMID 29395067]; NCKAP1 (IntAct/BioGRID) [PMID 27173435]; NUDCD1 (IntAct) [PMID 29021621]; OGT (BioGRID) [PMID 32994395]; PARP1 (BioGRID) [PMID 35013556]; PLEKHA4 (BioGRID) [PMID 31091453]; PPP2CA (HPRD) [PMID 16764867].
NXN interacts with PRKN (BioGRID) [PMID 35256949, 35509820]; RECQL4 (BioGRID) [PMID 29229926]; RUFY1 (BioGRID) [PMID 36282215]; SEC63 (IntAct) [PMID 21251912]; SPACA9 (BioGRID) [PMID 26186194]; TRIM25 (BioGRID) [PMID 29117863]; TRIM67 (BioGRID) [PMID 36215168]; USP17L2 (BioGRID) [PMID 35927236]; USP3 (IntAct/BioGRID) [PMID 19615732]; WASF1 (IntAct/BioGRID) [PMID 27173435]; WDR5 (BioGRID) [PMID 33022573]; ZBTB24 (BioGRID) [PMID 33961781].